GO0033148 positive regulation of intracellular estrogen receptor signaling pathway
Mus musculus, miEAA, miRWalk GO mature

microRNAs (10):
mmu-miR-425-5p, mmu-miR-30e-5p, mmu-miR-34b-5p, mmu-miR-9-5p, mmu-miR-15a-5p, mmu-miR-124-3p, mmu-miR-146a-5p, mmu-miR-503-5p, mmu-miR-223-3p, mmu-miR-136-5p
